Organism: Aspergillus nidulans FGSC A4
Source: Gene Ontology annotations
Aspect: molecular function
Evidence codes: IBA biological aspect of ancestor; IEA electronic annotation

Genes annotated directly (2):
- pdcA: enables, IBA; IEA
- ANIA_08396: enables, IBA; IEA

GO term: pyruvate decarboxylase activity
Catalysis of the reaction: a 2-oxo acid = an aldehyde + CO2.
Identifier: GO:0004737
Parent terms: is a carboxy-lyase activity
